# EBI3

Organism: Homo sapiens
Source: miEAA, miRTarBase mature

microRNAs (17):
hsa-miR-6069, hsa-miR-449c-5p, hsa-miR-766-3p, hsa-miR-6720-5p, hsa-miR-34b-5p, hsa-miR-6849-3p, hsa-miR-508-5p, hsa-miR-6511a-5p, hsa-miR-6808-5p, hsa-miR-5685, hsa-miR-324-3p, hsa-miR-2682-5p, hsa-miR-1910-3p, hsa-miR-940, hsa-miR-6893-5p, hsa-miR-6512-3p, hsa-miR-4690-3p
